Gene set: GOBP_DESMOSOME_ASSEMBLY
Species: Homo sapiens
Database: MSigDB 2026.2.Hs, GO biological process
Description: desmosome assembly
Exact source: GO:0002159

Members (8):
- PKP2 (plakophilin 2)
- CDH1 (cadherin 1)
- PKP3 (plakophilin 3)
- PKP1 (plakophilin 1)
- DSG2 (desmoglein 2)
- JUP (junction plakoglobin)
- PRKCA (protein kinase C alpha)
- DSG3 (desmoglein 3)
